microRNA set: GO0006729 tetrahydrobiopterin biosynthetic process
Species: Mus musculus
Database: miEAA, miRWalk GO mature

microRNAs (1):
mmu-miR-181b-5p
